Organism: Homo sapiens
Source: ChEA3 tissue library, brain
Content: genes co-expressed with the factor in samples of this tissue

Co-expressed genes (300):
GABRB2, HLF, GABRA1, KCNQ5, DLGAP1, SCN2A, SYT1, AK5, KCNA2, CHN1, ZNF365, ATP2B2, CREG2, IPCEF1, MEF2C, VSNL1, FRMPD4, KCNMA1, SORL1, SV2B, PREPL, NEGR1, TMOD2, RGS7BP, KCNC2,
ITPR1, CADM2, GABRG2, SLC4A10, SPARCL1, GLS, ERICH3, SYN2, PRKCB, CALM1, MYO5A, HPCAL4, UNC13A, PRKCE, PPP3R1, NAPB, RBFOX1, DOCK3, SNAP25, PIK3R1, FRRS1L, NR3C2, KCNH1, GRIN2A, C11orf87,
KRT222, SMARCA2, HIVEP2, OPCML, PLCB1, PEX5L, CNTN1, ARHGAP20, ST8SIA3, REPS2, GDA, PRNP, DNM3, PRKACB, NAP1L2, GRM5, SERPINI1, STXBP5L, MAP3K5, ADAM22, DNAJC6, SLC24A2, KIF5C, NALCN, GPRASP1,
HCN1, CNKSR2, RAPGEF5, DLG2, PSD3, ARFGEF3, RAPGEF4, BTBD8, NECAB1, BRINP2, LONRF2, GAS7, PPP2R2C, RXFP1, GRIA2, NRXN1, SPTBN1, MBNL2, AKAP11, RGS4, CACNB4, MYRIP, CRACDL, GABARAPL1, RASGRF1,
ACSL6, RGS7, SGIP1, STXBP5, PLPPR4, KCNS2, DIRAS2, PPP1R16B, DOCK9, KLF9, THRB, PI4KA, NSF, C1orf115, KIAA1549L, SLC7A14, TTLL7, SCN8A, MICU3, HSPA12A, MRTFB, TRHDE, CAMK2A, ATP2B3, VXN,
ARHGAP26, MAP1A, PPP3CA, KIAA0513, KCNK1, SLC60A1, KCNB1, IDS, OLFM1, TNR, GABRA2, ATP2A2, GPM6A, ARHGEF9, SNAP91, TACC1, PDZD2, KCTD16, RAB11FIP4, RIMS1, CLIP4, ATP9A, PDE2A, NPTN, GABRG1,
CPE, HTR2A, PDE4DIP, RAP1GAP2, HS6ST3, EFR3A, GRAMD1B, SLC6A1, VSTM2A, MTURN, COBL, JAKMIP1, FBXW7, SGTB, NR1D2, PHF24, GUCY1B1, MOAP1, PPP3CB, YWHAH, LRRK2, CLSTN1, CBLN2, IGIP, OPTN,
EPS15, RASGEF1A, KCNJ9, RAB6B, PTPRT, NGEF, ADCY1, YWHAG, SCN2B, LDLRAD4, PAK1, GPR158, SVOP, PPFIA2, CLCN4, SERINC1, RTN4, SLC12A5, PCDHGC5, KCNA1, ATP8A1, RYR2, UNC80, ATP2B1, CAMK1D,
LSAMP, HTR5A, NRN1, ARHGEF12, C1QL3, OXR1, ANK2, OSBPL1A, NMNAT2, BEND6, SYP, PCLO, AJAP1, CHIC1, PITPNM3, SULT4A1, CDKL5, MAPK1, KBTBD11, TLN2, GPR179, SOWAHA, RTN3, SLC6A17, GAD2,
CHRM3, SIRPA, KIF5A, CYP4X1, GABRA4, CALM3, TLCD4, SH3GL2, LMO4, ZDHHC23, SLC1A1, PNMA2, NLK, LNX1, SYT16, RIMS3, GRIA3, NCOA7, SECISBP2L, LMO3, BSN, SHC3, TRIM37, ADGRF5, JADE2,
SPTAN1, LMBRD2, CAMKK1, NTM, BRINP1, ANK3, KCNH5, SYT11, ASTN1, PTPN11, ZNF25, ATP1A1, ELMOD1, SYNE1, DCLK1, RNF11, SCN1A, ATXN1, CHL1, UNC13C, INPP4A, NAP1L3, GABBR1, NDFIP1, FRY,
TSPOAP1, SPTBN2, RAB6A, RORB, TPPP, MPRIP, CYRIA, RPH3A, CLASP2, RAP1GAP, ENC1, ANKH, LANCL1, PCDH1, LRFN5, TESPA1, ARHGAP32, MYCBP2, SUSD4, PTER, TCEAL6, NCS1, ANKS1B, NEBL, N4BP2L1

Transcription factor: MEF2A (myocyte enhancer factor 2A)
